Organism: Mus musculus
Source: Alliance of Genome Resources disease annotations
Evidence codes: IEA electronic annotation

Associated genes (2):
- Alb (albumin): marker via orthology, IEA based on ALB (Hsa)
- Xrcc1 (X-ray repair complementing 1): implicated via orthology, IEA based on XRCC1 (Hsa)

Disease: gastric cardia adenocarcinoma
Identifier: DOID:6271
Synonyms: adenocarcinoma of cardia of stomach; adenocarcinoma of gastric cardia
Parent terms: is a gastric adenocarcinoma; is a gastric cardia carcinoma
